# positive regulation of flocculation

Organism: Candidozyma auris
Source: Gene Ontology annotations
Aspect: biological process
Evidence codes: IEA electronic annotation

Any process that activates or increases the frequency, rate or extent of flocculation.

Genes annotated directly (3):
- B9J08_002068: acts upstream of or within, IEA
- B9J08_003611: acts upstream of or within, IEA
- MUB1: acts upstream of or within, IEA

Identifier: GO:1900735
Synonyms: up regulation of flocculation; up regulation of flocculation via cell wall protein-carbohydrate interaction; up-regulation of flocculation; up-regulation of flocculation via cell wall protein-carbohydrate interaction; upregulation of flocculation; upregulation of flocculation via cell wall protein-carbohydrate interaction
Parent terms: is a positive regulation of cell-cell adhesion; is a regulation of flocculation
Regulates: positively regulates flocculation
